Organism: Mus musculus
Source: MSigDB 2026.2.Mm, Mammalian Phenotype Ontology

Members (50):
- Ccr4 (C-C motif chemokine receptor 4)
- Pycard (PYD and CARD domain containing)
- Abhd16a (abhydrolase domain containing 16A)
- Ticam2 (TIR domain containing adaptor molecule 2)
- Nox4 (NADPH oxidase 4)
- C9 (complement component 9)
- Il33 (interleukin 33)
- P2rx7 (purinergic receptor P2X, ligand-gated ion channel, 7)
- Nfkb1 (nuclear factor of kappa light polypeptide gene enhancer in B cells 1, p105)
- Nlrp1b (NLR family, pyrin domain containing 1B)
- Casp4 (caspase 4, apoptosis-related cysteine peptidase)
- Slc15a4 (solute carrier family 15, member 4)
- Abraxas2 (BRISC complex subunit)
- Peli2 (pellino 2)
- Brcc3 (BRCA1/BRCA2-containing complex, subunit 3)
- Pgam5 (phosphoglycerate mutase family member 5)
- Cd209b (CD209b antigen)
- Aim2 (absent in melanoma 2)
- Tlr2 (toll-like receptor 2)
- Tlr4 (toll-like receptor 4)
- Ifnb1 (interferon beta 1, fibroblast)
- Ly96 (lymphocyte antigen 96)
- Il1a (interleukin 1 alpha)
- Ifi44 (interferon-induced protein 44)
- Mtdh (metadherin)
- Acss2 (acyl-CoA synthetase short-chain family member 2)
- Gbp5 (guanylate binding protein 5)
- Gsdmd (gasdermin D)
- Lacc1 (laccase domain containing 1)
- Nek7 (NIMA (never in mitosis gene a)-related expressed kinase 7)
- Fcer1g (Fc receptor, IgE, high affinity I, gamma polypeptide)
- Mapk3 (mitogen-activated protein kinase 3)
- Naip5 (NLR family, apoptosis inhibitory protein 5)
- Nlrp3 (NLR family, pyrin domain containing 3)
- Slfn8 (schlafen 8)
- Map3k8 (mitogen-activated protein kinase kinase kinase 8)
- Ccr5 (C-C motif chemokine receptor 5)
- Pilrb1 (paired immunoglobin-like type 2 receptor beta 1)
- Cd200r1 (CD200 receptor 1)
- Myd88 (myeloid differentiation primary response gene 88)
- Ncoa3 (nuclear receptor coactivator 3)
- Nlrp1a (NLR family, pyrin domain containing 1A)
- Sh3yl1 (Sh3 domain YSC-like 1)
- Il1b (interleukin 1 beta)
- Nlrc4 (NLR family, CARD domain containing 4)
- Atm (ataxia telangiectasia mutated)
- Stat1 (signal transducer and activator of transcription 1)
- Ms4a7 (membrane-spanning 4-domains, subfamily A, member 7)
- Ccl2 (C-C motif chemokine ligand 2)
- Il25 (interleukin 25)

Set: MP_DECREASED_INTERLEUKIN_1_BETA_SECRETION
reduction in the production or release of an interleukin-1 subtype that is synthesized as an inactive membrane-bound pro-protein on monocytes, macrophages and other cells; proteolytic processing of the precursor form by caspase 1 results in release of the active form of interleukin-1beta from the membrane
Exact source: MP:0008658
